# monocarboxylic acid transport (GO:0015718)

Organism: Saccharomyces cerevisiae
Source: YeastEnrichr library GO Biological Process 2018
Set type: genes annotated to a Gene Ontology biological process

Genes (12):
ADY2 AQR1 DAL5 FEN2 FPS1 OAC1 PUT4 PXA1 UGA4 VHT1 YBT1 YHL008C
